Phenotype: perianal ulcer
Species: Mus musculus
Database: Mouse Genome Informatics, Mammalian Phenotype annotations of single-gene genotypes
Description: lesion around or near the anus
Identifier: MP:0005035
Synonyms: perianal ulceration
Parent terms: is a abnormal anus morphology

Genes whose perturbation gives this phenotype (1):
- Plg (plasminogen): Plg<tm1Jld>/Plg<tm1Jld> PMID:7705657; Plg<tm1Jld>/Plg<tm1Jld> PMID:8929539
